Relations of Homo sapiens ARMH1 in curated interaction databases, through Pathway Commons

ARMH1 interacts with ABAT (IntAct/BioGRID) [PMID 28514442, 33961781]; CA1 (BioGRID) [PMID 33961781]; HBA1 (BioGRID) [PMID 33961781]; HBA2 (BioGRID) [PMID 33961781]; HBB (BioGRID) [PMID 33961781]; TRIM25 (BioGRID) [PMID 29117863]; TUSC2 (BioGRID) [PMID 33961781].